microRNA set: regulation of peptidyl-serine phosphorylation (GO:0033135)
Species: Homo sapiens
Database: miEAA, GO Annotations indirect mature

microRNAs (78):
- hsa-miR-148b-5p
- hsa-miR-3190-3p
- hsa-miR-4753-5p
- hsa-miR-6728-5p
- hsa-miR-3184-5p
- hsa-let-7g-5p
- hsa-miR-4458
- hsa-miR-1238-5p
- hsa-miR-6831-5p
- hsa-miR-4457
- hsa-miR-5089-5p
- hsa-miR-4500
- hsa-miR-4717-5p
- hsa-miR-6758-5p
- hsa-miR-6743-5p
- hsa-miR-23b-3p
- hsa-miR-5581-3p
- hsa-miR-4469
- hsa-let-7e-5p
- hsa-let-7a-5p
- hsa-miR-1224-3p
- hsa-miR-6513-5p
- hsa-miR-4682
- hsa-miR-27b-3p
- hsa-miR-6792-3p
- hsa-miR-6856-5p
- hsa-miR-3927-3p
- hsa-miR-450b-3p
- hsa-miR-6874-3p
- hsa-miR-5695
- hsa-let-7c-5p
- hsa-miR-2115-5p
- hsa-miR-6749-3p
- hsa-miR-3943
- hsa-miR-4745-5p
- hsa-miR-6077
- hsa-miR-6790-5p
- hsa-miR-3659
- hsa-miR-3667-3p
- hsa-miR-27a-3p
- hsa-miR-4451
- hsa-miR-6832-5p
- hsa-miR-486-3p
- hsa-miR-4667-3p
- hsa-miR-6809-5p
- hsa-miR-892b
- hsa-miR-4481
- hsa-miR-335-5p
- hsa-miR-4658
- hsa-miR-7-5p
- hsa-let-7b-5p
- hsa-let-7f-5p
- hsa-miR-186-5p
- hsa-miR-513b-5p
- hsa-miR-4303
- hsa-miR-4688
- hsa-miR-664a-5p
- hsa-miR-3922-5p
- hsa-miR-298
- hsa-miR-769-3p
- hsa-miR-4708-3p
- hsa-miR-374a-5p
- hsa-miR-125b-2-3p
- hsa-miR-4691-5p
- hsa-miR-423-5p
- hsa-miR-615-3p
- hsa-let-7d-5p
- hsa-miR-513b-3p
- hsa-let-7i-5p
- hsa-miR-4425
- hsa-miR-4286
- hsa-miR-98-5p
- hsa-miR-218-5p
- hsa-miR-3147
- hsa-miR-4794
- hsa-miR-1470
- hsa-miR-149-5p
- hsa-miR-4758-5p
